osteogenesis imperfecta type 6
Mus musculus, Rat Genome Database disease ontology annotations

An osteogenesis imperfecta that has material basis in mutation in the SERPINF1 gene on chromosome 17p13.3.

Identifier: DOID:0110350
Synonyms: OI6; OI, type VI; osteogenesis imperfecta, type VI; SERPINF1-RELATED CONDITION
Parent terms: is a monogenic disease; is a osteogenesis imperfecta
Evidence codes: IAGP association of genotype and phenotype; ISO sequence orthology

Genes annotated directly (1):
- Serpinf1 (serine (or cysteine) peptidase inhibitor, clade F, member 1): IAGP from MouseDO; ISO from CTD; ISO from OMIM; 1 more
